Organism: Xenopus tropicalis
Source: Alliance of Genome Resources disease annotations
Evidence codes: IEA electronic annotation

Associated genes (1):
- fxn (frataxin): implicated via orthology, IEA based on FXN (Hsa), fh (Dme)

Disease: Friedreich ataxia 1
A Friedreich ataxia that has material basis in homozygous or compound heterozygous mutation in FXN on 9q21.1.
Identifier: DOID:0111218
Synonyms: FA1; FRDA; FRDA1; FXN-related disorder; FXN-RELATED DISORDERS
Parent terms: is a Friedreich ataxia
